Organism: Homo sapiens
Source: MSigDB 2026.2.Hs, GO biological process

Members (54):
- GLI3 (GLI family zinc finger 3)
- IL10 (interleukin 10)
- PTCRA (pre T cell antigen receptor alpha)
- RORC (RAR related orphan receptor C)
- FASLG (Fas ligand)
- MIF (macrophage migration inhibitory factor)
- FNIP1 (folliculin interacting protein 1)
- LGALS3 (galectin 3)
- JAK3 (Janus kinase 3)
- IRS2 (insulin receptor substrate 2)
- BAX (BCL2 associated X, apoptosis regulator)
- CD74 (CD74 molecule)
- BCL6 (BCL6 transcription repressor)
- LGALS9B (galectin 9B)
- NFKBIZ (NFKB inhibitor zeta)
- EBF4 (EBF transcription factor 4)
- TNFRSF21 (TNF receptor superfamily member 21)
- TP53 (tumor protein p53)
- ST3GAL1 (ST3 beta-galactoside alpha-2,3-sialyltransferase 1)
- AURKB (aurora kinase B)
- ARG2 (arginase 2)
- SIVA1 (SIVA1 apoptosis inducing factor)
- BTK (Bruton tyrosine kinase)
- CCL5 (C-C motif chemokine ligand 5)
- BCL10 (BCL10 immune signaling adaptor)
- FAS (Fas cell surface death receptor)
- RIPK1 (receptor interacting serine/threonine kinase 1)
- IL2 (interleukin 2)
- CASP7 (caspase 7)
- LGALS9C (galectin 9C)
- BIRC7 (baculoviral IAP repeat containing 7)
- PRKD2 (protein kinase D2)
- AKT1 (AKT serine/threonine kinase 1)
- NOC2L (NOC2 like nucleolar associated transcriptional repressor)
- LMBR1L (limb development membrane protein 1 like)
- IDO1 (indoleamine 2,3-dioxygenase 1)
- PERP (p53 apoptosis effector related to PMP22)
- CD274 (CD274 molecule)
- TSC22D3 (TSC22 domain family member 3)
- CD3G (CD3 gamma subunit of T-cell receptor complex)
- PRKCQ (protein kinase C theta)
- FADD (Fas associated via death domain)
- PRELID1 (PRELI domain containing 1)
- BMP4 (bone morphogenetic protein 4)
- BBC3 (BCL2 binding component 3)
- LGALS16 (galectin 16)
- ZC3H8 (zinc finger CCCH-type containing 8)
- ORMDL3 (ORMDL sphingolipid biosynthesis regulator 3)
- ADAM8 (ADAM metallopeptidase domain 8)
- PIP (prolactin induced protein)
- LGALS9 (galectin 9)
- RIPK3 (receptor interacting serine/threonine kinase 3)
- CLC (Charcot-Leyden crystal galectin)
- FOXP1 (forkhead box P1)

Gene list: GOBP_LYMPHOCYTE_APOPTOTIC_PROCESS
lymphocyte apoptotic process
Exact source: GO:0070227
